Organism: Drosophila melanogaster
Source: Gene Ontology annotations
Aspect: cellular component
Evidence codes: IBA biological aspect of ancestor; IEA electronic annotation; IMP mutant phenotype; ISS sequence or structural similarity; NAS non-traceable author statement

Genes annotated directly (5):
- Lamtor5 (Late endosomal/lysosomal adaptor, MAPK and MTOR activator 5): part of, NAS PMID:20381137; IEA; IBA
- Lamtor2 (Late endosomal/lysosomal adaptor, MAPK and MTOR activator 2): part of, IMP PMID:20381137; NAS PMID:20381137; ISS; IBA
- Lamtor3 (Late endosomal/lysosomal adaptor, MAPK and MTOR activator 3): part of, IMP PMID:20381137; NAS PMID:20381137; ISS; IBA
- Lamtor1 (Late endosomal/lysosomal adaptor, MAPK and MTOR activator 1): part of, IMP PMID:20381137; NAS PMID:20381137; IEA; IBA
- Lamtor4 (Late endosomal/lysosomal adaptor, MAPK and MTOR activator 4): part of, NAS PMID:20381137; IEA; ISS; IBA

GO term: Ragulator complex
A vacuolar membrane-anchored guanine nucleotide exchange factor (GEF) complex for the Rag GTPases (Gtr1-Gtr2 GTPase complex GO:1990131) in TORC1 signaling pathway. In human, Ragulator is comprised of the membrane anchor subunit LAMTOR1 (Meh1p in S. cerevisiae, Lam1 in S. pombe), a GEF subunit LAMTOR2 ( Slm4 in S. cerevisiae , Lam2 in S. pombe ) , LAMTOR3 (no S. cerevisiae ortholog identified, Lam3 in S. pombe) , LAMTOR4 (no S. cerevisiae ortholog identified, Lam4 in S. pombe), and LAMTOR5 (no S. cerevisiae or S. pombe ortholog identified).
Identifier: GO:0071986
Synonyms: MAPKSP1/ROBLD3/C11orf59 complex; Rag GEF
Parent terms: is a guanyl-nucleotide exchange factor complex; is a membrane protein complex; part of vacuolar membrane
